Adipose progenitor cell, Adipose tissue
Homo sapiens, CellMarker 2.0

Papers: Clonal analyses and gene profiling identify genetic biomarkers of the thermogenic potential of human brown and white preadipocytes. Nature medicine 2015 (PMID 26076036)
Tissue: Adipose tissue
Condition: normal

Marker genes (1):
- ITGB1 (integrin subunit beta 1): reported as CD29; experiment (PMID 26076036)
